Organism: Mus musculus
Source: miEAA, miRBase Chromosomes mature

microRNAs (173):
mmu-miR-329-3p, mmu-miR-6938-5p, mmu-miR-487b-3p, mmu-miR-434-5p, mmu-miR-1193-3p, mmu-miR-409-5p, mmu-miR-1247-3p, mmu-miR-377-3p, mmu-miR-494-3p, mmu-miR-3073a-5p, mmu-miR-1936, mmu-miR-540-5p, mmu-miR-376a-3p, mmu-miR-380-5p, mmu-miR-299b-5p, mmu-miR-3544-3p, mmu-miR-134-3p, mmu-miR-370-5p, mmu-miR-681, mmu-miR-758-5p, mmu-miR-3069-3p, mmu-miR-370-3p, mmu-miR-7675-3p, mmu-miR-323-3p, mmu-miR-496a-5p,
mmu-miR-153-3p, mmu-miR-493-3p, mmu-miR-1193-5p, mmu-miR-541-3p, mmu-miR-323-5p, mmu-miR-7094b-2-5p, mmu-miR-7675-5p, mmu-miR-134-5p, mmu-miR-300-3p, mmu-miR-3070-3p, mmu-miR-679-5p, mmu-miR-5627-3p, mmu-miR-136-5p, mmu-miR-1188-3p, mmu-miR-412-5p, mmu-miR-679-3p, mmu-miR-380-3p, mmu-miR-154-5p, mmu-miR-5101, mmu-miR-345-3p, mmu-miR-127-3p, mmu-miR-3070-5p, mmu-miR-154-3p, mmu-miR-3073b-3p, mmu-miR-666-3p,
mmu-miR-495-5p, mmu-miR-3066-3p, mmu-miR-203-5p, mmu-miR-6538, mmu-miR-379-5p, mmu-miR-433-3p, mmu-miR-487b-5p, mmu-miR-299a-5p, mmu-miR-5627-5p, mmu-miR-6940-5p, mmu-miR-1906, mmu-miR-6388, mmu-miR-673-5p, mmu-miR-6939-3p, mmu-miR-654-3p, mmu-miR-411-3p, mmu-miR-376b-5p, mmu-miR-345-5p, mmu-miR-342-3p, mmu-miR-434-3p, mmu-miR-3068-3p, mmu-miR-381-3p, mmu-miR-3073a-3p, mmu-miR-544-5p, mmu-miR-376c-5p,
mmu-miR-666-5p, mmu-miR-668-5p, mmu-miR-1843a-5p, mmu-miR-369-5p, mmu-miR-1892, mmu-miR-485-5p, mmu-miR-299b-3p, mmu-miR-3070-2-3p, mmu-miR-431-3p, mmu-miR-1197-5p, mmu-miR-5099, mmu-miR-377-5p, mmu-miR-379-3p, mmu-miR-376a-5p, mmu-miR-341-3p, mmu-miR-493-5p, mmu-miR-668-3p, mmu-miR-341-5p, mmu-miR-6937-5p, mmu-miR-6937-3p, mmu-miR-410-3p, mmu-miR-654-5p, mmu-miR-410-5p, mmu-miR-665-5p, mmu-miR-770-5p,
mmu-miR-203-3p, mmu-miR-300-5p, mmu-miR-7094-1-5p, mmu-miR-3068-5p, mmu-miR-8099, mmu-miR-381-5p, mmu-miR-411-5p, mmu-miR-882, mmu-miR-9718, mmu-miR-1188-5p, mmu-miR-667-3p, mmu-miR-3067-3p, mmu-miR-382-5p, mmu-miR-770-3p, mmu-miR-337-5p, mmu-miR-485-3p, mmu-miR-342-5p, mmu-miR-3069-5p, mmu-miR-6941-3p, mmu-miR-1843a-3p, mmu-miR-329-5p, mmu-miR-3071-5p, mmu-miR-12183-5p, mmu-miR-1938, mmu-miR-3072-5p,
mmu-miR-382-3p, mmu-miR-203b-5p, mmu-miR-495-3p, mmu-miR-6387, mmu-miR-153-5p, mmu-miR-541-5p, mmu-miR-3072-3p, mmu-miR-431-5p, mmu-miR-3073b-5p, mmu-miR-540-3p, mmu-miR-299a-3p, mmu-miR-544-3p, mmu-miR-6941-5p, mmu-miR-1190, mmu-miR-412-3p, mmu-miR-543-3p, mmu-miR-453, mmu-miR-376b-3p, mmu-miR-758-3p, mmu-miR-3067-5p, mmu-miR-1247-5p, mmu-miR-494-5p, mmu-miR-680, mmu-miR-376c-3p, mmu-miR-539-3p,
mmu-miR-6940-3p, mmu-miR-203b-3p, mmu-miR-3071-3p, mmu-miR-6939-5p, mmu-miR-369-3p, mmu-miR-7094-3p, mmu-miR-665-3p, mmu-miR-432, mmu-miR-136-3p, mmu-miR-667-5p, mmu-miR-3544-5p, mmu-miR-5135, mmu-miR-3066-5p, mmu-miR-543-5p, mmu-miR-6938-3p, mmu-miR-433-5p, mmu-miR-127-5p, mmu-miR-337-3p, mmu-miR-1197-3p, mmu-miR-673-3p, mmu-miR-539-5p, mmu-miR-496a-3p, mmu-miR-409-3p

microRNA set: Chromosome 12
